Cell type: Monocyte, Blood vessel
Species: Mus musculus
Database: CellMarker 2.0
Cell Ontology: CL:0000576
Papers: ANCA autoantigen gene expression highlights neutrophil heterogeneity where expression in normal-density neutrophils correlates with ANCA-induced activation. Kidney international 2020 (PMID 32446935)
Tissue: Blood vessel
Condition: normal

Marker genes (1):
- Cd14 (CD14 antigen): review (PMID 32446935)
